Compounds and their targets, DrugCentral
Organism: Amphiuma tridactylum

amiloride: Sodium/hydrogen exchanger (NHE1; pIC50 4.01; transporter)
